Organism: Homo sapiens
Source: GenCC gene-disease validity submissions

Genes (1):
- HTRA1 (HtrA serine peptidase 1): moderate (autosomal dominant, Ambry Genetics); supportive (autosomal dominant, Orphanet) PMID:26063658

Disease: HTRA1-related autosomal dominant cerebral small vessel disease
Identifier: MONDO:0018832
